absent Mullerian ducts
Mus musculus, Mouse Genome Informatics, Mammalian Phenotype annotations of single-gene genotypes

absence of the transient embryonic drainage tubes of the embryonic kidney (mesonephric tubules) that empty into the cloaca and in the female develop into the oviducts, uterus, and vagina

Identifier: MP:0006425
Synonyms: absent Meller ducts; absent paramesonephric ducts; Mullerian duct agenesis; Mullerian duct aplasia
Parent terms: is a abnormal Mullerian duct morphology

Genes whose perturbation gives this phenotype (5):
- Greb1l (growth regulation by estrogen in breast cancer-like): Greb1l<em1Cjea>/Greb1l<em1Cjea> PMID:29100091
- Emx2 (empty spiracles homeobox 2): Emx2<tm1Sia>/Emx2<tm1Sia> PMID:9165114
- H13 (histocompatibility 13): H13<tm1b(KOMP)Wtsi>/H13<tm1b(KOMP)Wtsi>
- Morc2a (microrchidia 2A): Morc2a<em1(IMPC)Wtsi>/Morc2a<em1(IMPC)Wtsi>
- Wnt4 (WNT family member 4): Wnt4<tm1Amc>/Wnt4<tm1Amc> PMID:9989404
